# Leukocyte, Blood

Organism: Mus musculus
Source: CellMarker 2.0
Tissue: Blood
Condition: normal

Marker genes (3):
- Cd19 (CD19 antigen): experiment (PMID 34719737)
- Cd7 (CD7 antigen): experiment (PMID 34719737)
- Ptprc (protein tyrosine phosphatase receptor type C): experiment (PMID 17187818, 30357309)

Cell Ontology: CL:0000738
Papers: Comparison of sample fixation and the use of LDS-751 or anti-CD45 for leukocyte identification in mouse whole blood for flow cytometry. Journal of immunological methods 2006 (PMID 17187818) | Pharmacological inhibition of the NLRP3 inflammasome reduces blood pressure, renal damage, and dysfunction in salt-sensitive hypertension. Cardiovascular research 2019 (PMID 30357309) | Vascular adhesion protein-3 defines a unique subpopulation of human hematopoietic stem cell and regulates their proliferation. Cellular and molecular life sciences : CMLS 2021 (PMID 34719737)
